GO term: nucleosome binding
Species: Danio rerio
Database: Gene Ontology annotations
Description: Binding to a nucleosome, a complex comprised of DNA wound around a multisubunit core and associated proteins, which forms the primary packing unit of DNA into higher order structures.
Identifier: GO:0031491
Parent terms: is a chromatin binding; is a protein-containing complex binding
Child terms with annotated genes: nucleosomal DNA binding (10)
Aspect: molecular function
Evidence codes: IBA biological aspect of ancestor; IEA electronic annotation; ISS sequence or structural similarity

Genes annotated directly (7):
- chd1l (chromodomain helicase DNA binding protein 1 like): enables, ISS
- mllt10 (MLLT10 histone lysine methyltransferase DOT1L cofactor): enables, IEA
- parp1 (poly (ADP-ribose) polymerase 1): enables, ISS
- rnf169 (ring finger protein 169): enables, ISS; IBA
- sap30l (sap30-like): enables, ISS
- smarca1 (SNF2 related chromatin remodeling ATPase 1): enables, IEA
- smarca5 (SNF2 related chromatin remodeling ATPase 5): enables, IEA

Genes annotated directly: contributes to, IBA (6):
arid1aa, arid1ab, arid1b, cabin1, eed, hira

Genes annotated directly: enables, IBA (4):
rnf168, ssrp1a, supt6h, glyr1

Further genes annotated to more specific terms (10):
h1l1 hmgn1a hmgn1b hmgn3 hmgn6 hmgn7 si:ch73-368j24.11 si:ch73-368j24.12 si:dkey-23a13.17 zgc:110216
